Organism: Homo sapiens
Source: Enrichr library DepMap CRISPR GeneDependency CellLines 2023
Set type: genes whose CRISPR knockout reduces the fitness of a cancer cell line
Resource: https://depmap.org/

Genes (571):
AARS2, AASDHPPT, ACACA, ADAT2, ADAT3, ADRM1, ADSS2, AHCYL1, AKIRIN1, ALDH18A1, ANKRD49, ANKRD52, ANXA8L1, ARHGAP1, ARHGAP11A, ARHGEF1, ARHGEF7, ARIH2, ARL8B, ARMC10, ARMC5, ASNS, ASPM, ATF7IP, ATIC,
ATP1B3, ATP23, ATP5MG, ATXN10, BAP1, BARD1, BCS1L, BLTP3A, BRAF, BRAP, BRCA1, BRD1, BRD2, BRI3, BTAF1, C18ORF21, C19orf25, C1D, C1QBP, C2orf78, C9orf78, CA5A, CACYBP, CAD, CAMLG,
CAMSAP2, CAND1, CAPRIN1, CASC3, CCDC12, CCDC137, CCDC47, CCDC6, CCNC, CCND3, CCP110, CCS, CD276, CDCA3, CDIN1, CDK13, CENPO, CENPP, CENPU, CEP131, CEP152, CEP295, CEP55, CEP63, CEP85,
CERS2, CFDP1, CHCHD3, CHD8, CHTF8, CIP2A, CIRSR, CIT, CMC1, CNBP, CNN2, CNOT2, COA3, COA6, COA7, COASY, COG2, COG4, COG5, COG6, COG7, COQ5, COX10, COX11, COX4I1,
COX5B, COX6B1, COX6C, COXFA4, CPAP, CRTC2, CRTC3, CS, CTC1, CTDNEP1, CTDSPL2, CTXN1, CUL2, CWF19L1, CXCL2, CXXC1, CYB5B, CYB5R4, CYC1, DARS2, DCPS, DCTN1, DDA1, DDX1, DDX28,
DET1, DHODH, DHX35, DICER1, DLGAP5, DLST, DNAJB6, DNAJC13, DNAJC2, DNAJC24, DNAJC30, DNLZ, DOCK7, DOLK, DPH1, DPH2, DPH6, DPY19L2, DPY30, DRAP1, E2F1, EARS2, EGLN1, EIF2AK4, EIF3K,
EIF3L, EIF4H, EIF5AL1, ELAVL1, ELOA, ELOF1, EMC1, EMC2, EMC4, EMC8, EMSY, ENO1, EPC2, ERAL1, EXOC8, FAAP100, FAAP24, FAM25A, FAM50A, FANCM, FAR2, FARS2, FASN, FBXL6, FBXO11,
FCHO2, FERMT2, FH, FMO1, FOXO3B, FUS, FZR1, G3BP1, GADD45GIP1, GAL3ST4, GART, GATB, GCN1, GET1, GET4, GFM1, GFM2, GLMN, GLRX5, GOLGA6D, GOLGA8R, GOLT1B, GON4L, GOT2, GPBP1L1,
GTPBP10, GTPBP8, H2AC8, H2BC26, H3C4, HAO2, HAPSTR1, HARS2, HDGFL2, HEATR3, HEMK2, HEXIM1, HIGD1A, HIGD2A, HIKESHI, HNRNPA1, HNRNPA1L2, HSD17B10, HSD17B12, HSF1, HSPA14, HUS1, IDH3A, IMPDH2, INTS10,
INTS14, IPPK, IRS2, ISCA1, IST1, ITGAV, ITPK1, JADE3, JMJD6, JTB, KCTD10, KDM8, KHDC4, KHSRP, KIF14, KIF15, KIF2C, KMT2D, KNTC1, KPNA2, KRTAP5-1, KRTAP5-3, LARS2, LCE1B, LCMT1,
LENG1, LENG8, LGALS9B, LMNA, LRRC37A2, LSM12, LST1, MAP2K2, MAPK1, MAPRE1, MARCHF5, MBTPS2, MDM2, MEAF6, MED10, MED19, MED23, MED24, MED7, METTL1, METTL15, METTL17, MIMS1, MIPEP, MITF,
MMGT1, MOG, MPHOSPH6, MRE11, MRPL12, MRPL13, MRPL14, MRPL15, MRPL16, MRPL17, MRPL18, MRPL20, MRPL23, MRPL28, MRPL40, MRPL44, MRPL47, MRPL48, MRPL50, MRPL54, MRPL58, MRPL9, MRPS15, MRPS17, MRPS18B,
MRPS18C, MRPS2, MRPS25, MRPS26, MRPS27, MRPS28, MRPS30, MRPS35, MRPS6, MRPS7, MRPS9, MS4A8, MT2A, MTERF3, MTFMT, MTG1, MTHFD1, MTIF2, MTMR6, MTMR9, MTRFR, MXRA7, MYBL2, NAA35, NACA2,
NAF1, NARS2, NDUFA10, NDUFA13, NDUFA2, NDUFA6, NDUFA8, NDUFAF4, NDUFB11, NDUFB4, NDUFB6, NDUFB8, NDUFS1, NDUFS2, NDUFS7, NDUFV1, NFE2L3, NFRKB, NFYA, NIPBL, NKAPD1, NME6, NMNAT1, NOA1, NOAZFP,
NOSIP, NR2C2AP, NSMCE1, NSMCE2, NSUN4, NXT1, OR1E2, OR4C46, OR6C6, OR7G2, OST4, OTUD5, OXSM, PABIR1, PAGR1, PAK2, PAN2, PARN, PAXIP1, PCNT, PCYT2, PDCD5, PDCD6, PDCD6IP, PET100,
PFAS, PFDN4, PGM3, PHF12, PI4KB, PIGL, PIK3R4, PLAC8, PMVK, PNKP, POGZ, POLG, POLG2, POLR1G, POM121, POT1, PPA2, PPIH, PPM1D, PPM1G, PPP2R2A, PRAMEF18, PRCC, PRDM10, PRKACA,
PRKACB, PRKRIP1, PRORP, PRUNE1, PSMD9, PSME3, PSMF1, PTAR1, PTCD1, PTDSS1, PTP4A1, QRICH1, QRSL1, RAB18, RAB1A, RARS2, RASA4, RBIS, RBM10, RBM12, RBM18, RBM5, RCC1L, RER1, REV3L,
RFK, RNF115, RNF40, RNH1, RPIA, RPL41, RPRD1B, RPRD2, RPUSD4, RRAGA, RTRAF, RTTN, SCAF1, SCG5, SDHA, SDHAF2, SDHB, SEC62, SEPHS1, SETD1B, SETDB1, SFTA2, SGO2, SIN3B, SINHCAF,
SKIC2, SLC25A1, SLC25A10, SLC25A22, SLC25A26, SLC25A38, SLC25A5, SLC25A51, SLC31A1, SLC35A2, SLC38A2, SLC39A10, SLC4A7, SLX4, SMARCA4, SMS, SNRNP48, SOWAHC, SOX10, SPAG5, SPECC1L, SPTLC2, SPTSSA, SREK1, SRRM2,
SSBP1, SSBP3, STAG2, STAMBP, STARD7, STEEP1, STK40, SUZ12, TACC3, TADA1, TADA2B, TADA3, TAF13, TAF1D, TAF6L, TBC1D20, TBC1D28, TCERG1, TEAD1, TEDC1, TEFM, TEKT4, TEN1, TFAP2A, THAP5,
THEM5, THRAP3, TMEM242, TMEM70, TMX2, TNPO1, TOMM70, TOX4, TPRKB, TRAPPC2L, TRIR, TRMT10C, TRMT61A, TRNP1, TRUB2, TSC22D2, TSEN34, TSLIG3B, TSPYL5, TUBB3, TUBD1, TUBE1, TUFM, TWF2, TWNK,
TXNRD1, UBA6, UBAP2L, UBE2F, UBE2G2, UBE2O, UBE2S, UBIAD1, UBR5, UCHL5, UMPS, UNC50, UQCR10, UQCRB, USE1, USP18, UTP14A, UXS1, VDAC2, VEZT, VMA21, VPS16, VPS26A, VPS29, VPS52,
VTI1B, WAPL, WARS2, WDR48, WDR73, WSB2, WWTR1, XRCC2, XRCC4, YEATS2, ZBTB7A, ZC3H10, ZDHHC18, ZEB2, ZFR, ZMYND8, ZNF273, ZNF593, ZNHIT1, ZW10, ZWILCH

Gene list: IGR-1
